Organism: Homo sapiens
Source: Harmonizome dataset CCLE Cell Line Proteomics
Set type: cell line
Association: gene-cell line associations by differential expression of genes across cell lines
Measurement: protein expression by mass spectrometry

Genes (344):
TDRD3, BACH1, ICE2, BLOC1S2, SUMF1, COX18, RPIA, KATNA1, NFS1, CPEB4, TFB1M, STAP2, CDC26, PRELID1, MRPL47, COX19, ARMCX2, POU2F1, SLC30A9, FYCO1, ANKRD26, MEIS1, B4GALNT1, DPEP1, GTF2H2,
FLNB, RCOR3, MFSD6, SAAL1, MACO1, TRAPPC11, ESYT2, MRPL14, TXNRD1, SERINC3, WDTC1, ACP3, ZMIZ1, LIMCH1, C19orf53, TNFRSF10A, MATR3, H4C1, BBX, RBM3, CTSB, KIAA1143, GCFC2, ARHGAP21, ELF1,
TLN1, PGK1, TRIM29, AGAP1, BLZF1, E2F4, NUP42, PHF12, WDR74, FAAP100, MIOS, SNX17, TBP, NAB2, CYP51A1, LAMA4, TMEM186, RNF31, SETDB1, HTRA1, JMJD1C, LARP4B, TTC7A, COPRS, UQCC1,
NUDT22, PPFIA2, WRN, STX8, KLF4, NDUFB3, LRCH4, TAB3, NFU1, NEU1, VPS33B, IQGAP1, MYORG, PACSIN2, MRPL10, HNRNPH3, TOP2B, IFITM3, STARD7, YBEY, SFT2D2, RIDA, ACSL3, CNTROB, SUGT1,
ZNF609, MTFR1L, YBX2, GDPD1, MCM2, ALG1, LMBR1, EXOSC2, SYTL2, CD47, ATXN3, SLC6A8, HAUS3, ZNF592, MORC3, ALDH7A1, AZGP1, TOR4A, AIF1L, TYW1, NDUFAB1, NUCLEOLIN, FAM177A1, RIMOC1, SERPINA3,
SLC25A4, ALDOA, PTGS2, TBL2, NCOR2, UBE2C, PCYOX1, POLR2F, PIK3R1, EPG5, GM2A, NOSIP, NIP7, CLCN2, ANAPC10, BTF3, TMEM59, ERLEC1, HLA-A, PIP4P2, PPTC7, PCYT1A, EEF1A1P5, KEAP1, PUS7L,
TTC9C, SLC25A6, ZPR1, TERF1, CENPB, RNASEH1, ATAD3B, MALSU1, HLTF, FMC1, SDSL, AKAP1, NDUFAF6, ENPP4, WNK1, FURIN, BCCIP, TPM1, FLNA, HECTD1, PRKAG1, TFRC, MGAM, RNASEH2A, STX2,
NAT14, ALAS1, LRP5, RDH10, DPY19L1, POP4, PM20D2, NXT1, AUH, FAM120A, HDAC9, DHX29, WDR26, SMG7, ATN1, LMNA, UBTD2, CCNK, ANXA2, FKBP5, MICOS10, WWP2, TMUB2, TNIP1, PSMC1,
PAGR1, CD44, MTFP1, MAP1A, FCGRT, MARF1, BOLA1, SRCAP, MFGE8, NDUFB10, PGM2, DCT, DIAPH3, TAF5, PHC2, GANAB, BCL9L, EEF1D, ATXN1, CPNE5, WDR82, DNASE2, MPG, MRPL23, CGN,
GGH, TEFM, TAF7, DDX39A, NAGLU, MFF, FLAD1, SHROOM3, ENTPD4, SORT1, CENPU, PDCD11, MTHFD1L, SMC3, LDAH, AKAP8, HSPA9, NHSL1, PTP4A1, SUMF2, S100P, MYH9, MERTK, PTRH1, GPRC5A,
CLASP2, DDX23, PRR14L, ZNF292, ALMS1, TSLIG2, ZMYM3, SIRT5, PROM2, NDUFA3, ITSN1, CDC23, NSMCE2, USP19, OTUD4, RMND5A, NKX2-1, KLF16, MED10, PANX1, EIF4ENIF1, MBL2, PWWP2B, MIER1, MANBAL,
BSDC1, N4BP1, TJAP1, SLC12A7, SLC25A11, ZNF281, APBA1, TMED3, EP400P1, THNSL1, TCEANC2, HSP90B1, DTNB, BRAP, TMEM51, FLNC, EMC6, COXFA4, TPP1, SNU13, MYO1G, FBRS, OTUD6B, CCDC25, YWHAB,
PHGDH, CCDC150, IL10RB, SPRY1, TNFRSF10D, UTP18, BACC1, ESS2, EIF2B3, SH3RF1, MRPL38, WBP11, KIF1A, NR5A1, TFAM, APTX, SMTN, ACAP2, IDH3A, VAMP8, RANBP9, HEATR3, PABPC1, ABAT, ZNF280C,
PELO, AHNAK, ESRP2, RPS28, SENP1, ERP29, BCR, NME4, TRIM13, TSC22D1, CDCA2, AP4B1, ARHGEF10L, YME1L1, CPSF7, SIRAL1, PEX5, SRSF4, NSUN7

Gene list: 786O_KIDNEY
Renal Clear Cell Carcinoma cell line (Cancer Cell Line Encyclopedia)
Link: https://depmap.org/portal/cell_line/786O_KIDNEY
